FOXC1 (Homo sapiens): relations recorded in MSigDB transcription factor motif sets

FOXC1 controls expression of AGPAT4; AKT1S1; AKT2; AMY2B; ANGPT2; ANKRD28; AP4M1; ARID1B; ARID4A; ARTN; ATOH8; ATP5MC2; ATXN7L1; BAMBI; BCL11A; BCL11B; BCL9; BCLAF3; BNC2; BPIFA1; BRAF; BRMS1; BUB3; C1QTNF6; C1orf116.
FOXC1 controls expression of C1orf87; C2orf66; C5orf46; CADM1; CALD1; CCDC112; CCDC116; CCDC71L; CCN6; CD68; CDK6; CDKN1A; CDKN1C; CELF4; CELF6; CHN1; CIR1; CITED2; CMKLR2; CNNM3; CNPPD1; CPNE1; CRCT1; CREBL2; CTAGE4.
FOXC1 controls expression of CTDSPL2; DCN; DCX; DENND2C; DENND4C; DLGAP4; DTNA; DVL2; EFEMP1; EFNA5; EGR2; EIF4EBP2; EMP3; ESRRG; ETV1; ETV4; EYA1; FAM53C; FAP; FBXO40; FGB; FGF9; FOSL2; FOXP2; FSTL1.
FOXC1 controls expression of GCG; GFRA1; GNAO1; GPBP1; GRB7; GRIK3; GSE1; GSX1; HERPUD1; HEXIM1; HMCN1; HOXA10; HOXA11; HOXA13; HOXA2; HOXA3; HOXA4; HOXA9; HOXC12; HOXC5; HOXC8; HSP90B1; HTN1; ICAM5; ID2.
FOXC1 controls expression of IDH1; IMPDH1; IRAG1; ITGB6; JADE2; KCNJ13; KCNJ5; KCTD4; KDM6A; KIAA0586; KLHL24; KRTAP13-2; LAMB3; LCP2; LEF1; LGI1; LHX5; LHX9; LINC00305; LMO3; LMO4; LRAT; LRP2; LRP3; LRR1.
FOXC1 controls expression of LRTM1; LUC7L2; MAFF; MAML3; MAP4K5; MARCHF6; MBNL2; MCM7; MEIS2; MEX3B; MITF; MKX; MMP11; MRGPRF; MRPS18B; MYL1; NAV3; NEDD4; NEUROD2; NEUROG1; NIPBL; NOG; NOVA1; NRG1; NSD3.
FOXC1 controls expression of NSG2; NTN1; NTRK3; NUB1; OTP; OTUD7B; OTX2; PAGR1; PAK1; PALS2; PAPPA; PCF11; PCSK1; PELI2; PHLPP1; PHOX2B; PIP4K2A; PLEKHA5; POGZ; POU2F1; POU3F3; PPP1CB; PPP1R10; PPP1R12A; PPP2R2B.
FOXC1 controls expression of PRDM1; PRICKLE2; PRPF39; PRR34; PTCHD1; PURA; QRICH1; RAB3IP; RASSF6; RBFOX1; RBM39; RESF1; RETREG2; RGS8; RHOXF2; RP1L1; RPN2; RUNX1T1; SCG2; SCRN3; SDK2; SEL1L3; SEPTIN4; SESTD1; SGK3.
FOXC1 controls expression of SH3GL3; SIM1; SKIDA1; SLC35A2; SLC38A3; SLITRK2; SLITRK6; SPDEF; SQSTM1; SUPT3H; TBC1D17; TBC1D19; TBX4; TBXAS1; TCERG1L; TCF15; TCF7L2; TCP11L2; TFAP4; TGFB1; TGFB3; THRA; TIAL1; TIAM1; TIMM9.
FOXC1 controls expression of TMEM131L; TMEM94; TNFRSF19; TRAF3; TRERF1; TRIM8; TRPC4; TSHZ3; TSPYL2; TTR; TXNDC12; ULK1; VAX1; VCPKMT; VIS1; VPS45; XPO7; ZBTB20; ZBTB40; ZC3H10; ZEB2; ZFP28; ZHX2; ZIC2; ZIC5.
FOXC1 controls expression of ZMAT4; ZMYND8; ZNF362; ZNF521.
FOXC1 has its expression controlled by NR3C1.